microRNA set: RBM33
Species: Homo sapiens
Database: miEAA, miRTarBase mature

microRNAs (30):
hsa-miR-106b-3p, hsa-miR-1292-5p, hsa-miR-188-5p, hsa-miR-1972, hsa-miR-20a-3p, hsa-miR-221-3p, hsa-miR-33a-5p, hsa-miR-33b-5p, hsa-miR-34a-5p, hsa-miR-3618, hsa-miR-3620-3p, hsa-miR-3667-3p, hsa-miR-3912-5p, hsa-miR-4502, hsa-miR-5088-3p, hsa-miR-510-3p, hsa-miR-5193, hsa-miR-5586-3p, hsa-miR-570-3p, hsa-miR-586, hsa-miR-660-3p, hsa-miR-6749-3p, hsa-miR-6753-3p, hsa-miR-6802-3p, hsa-miR-6865-3p,
hsa-miR-6866-3p, hsa-miR-7107-3p, hsa-miR-759, hsa-miR-8075, hsa-miR-934
